Organism: Schizosaccharomyces pombe
Source: PomBase single-locus phenotype annotations

Genes whose perturbation gives this phenotype (5):
- atf1 (Atf-CREB family transcription factor Atf1): atf1-7D (amino_acid_mutation, Not assayed or wild type, Chromatin immunoprecipitation experiment) PMID:28652406
- lsk1 (P-TEFb-associated cyclin-dependent protein kinase Lsk1): lsk1delta (deletion, Chromatin immunoprecipitation experiment) PMID:20605454
- rpb1 (DNA-directed RNA polymerase II subunit Rpb1): rpb1-CTD-S2A (amino_acid_mutation, Not assayed or wild type, Chromatin immunoprecipitation experiment) PMID:20605454
- spt16 (histone H2A-H2B chaperone, FACT complex subunit Spt16): spt16-18 (unknown, Not assayed or wild type, Chromatin immunoprecipitation experiment) PMID:23028377
- trr1 (thioredoxin reductase Trr1): trr1delta (deletion, Chromatin immunoprecipitation experiment) PMID:28652406

Phenotype: increased protein localization to chromatin at RNA polymerase II promoter during vegetative growth
A cell phenotype observed in the vegetative growth phase of the life cycle in which the localization of a protein to chromatin at RNA polymerase II promoters is increased.
Identifier: FYPO:0005048
Synonyms: increased protein localisation to chromatin at RNA polymerase II promoter during vegetative growth; increased protein localization to chromatin at RNA pol II promoter during vegetative growth
Parent terms: is a increased protein localization to chromatin during vegetative growth
